Organism: Gallus gallus
Source: Gene Ontology annotations
Aspect: biological process
Evidence codes: IEA electronic annotation

Genes annotated directly (1):
- ZC3H12A (zinc finger CCCH-type containing 12A): involved in, IEA

Further genes annotated to more specific terms (10):
A0A8V0YDX3, BAG3, DNMT1, GATA4, GRIA4, HAND2, IGF1, LRP6, NKX2-5, STUB1

GO term: negative regulation of muscle cell apoptotic process
Any process that decreases the rate or frequency of muscle cell apoptotic process, a form of programmed cell death induced by external or internal signals that trigger the activity of proteolytic caspases whose actions dismantle a muscle cell and result in its death.
Identifier: GO:0010656
Parent terms: is a regulation of muscle cell apoptotic process; is a negative regulation of apoptotic process
Regulates: negatively regulates muscle cell apoptotic process
Child terms with annotated genes: negative regulation of striated muscle cell apoptotic process (5); negative regulation of smooth muscle cell apoptotic process (5)
